GO term: positive regulation of protein kinase C activity
Species: Mus musculus
Database: Gene Ontology annotations
Description: Any process that activates or increases the frequency, rate or extent of protein kinase C activity.
Identifier: GO:1900020
Synonyms: positive regulation of PKC activity; up regulation of PKC activity
Parent terms: is a positive regulation of protein serine/threonine kinase activity; is a regulation of protein kinase C activity
Aspect: biological process
Evidence codes: IDA direct assay; ISO sequence orthology

Genes annotated directly (4):
- Agt (angiotensinogen): acts upstream of or within, IDA (has input Prkca) PMID:23775122; IDA (has input Prkcb) PMID:23775122
- Ror2 (receptor tyrosine kinase-like orphan receptor 2): involved in, ISO
- Cemip (cell migration inducing protein, hyaluronan binding): involved in, ISO
- Wnt5a (WNT family member 5A): involved in, ISO
